# ZNF215 (zinc finger protein 215)

Organism: Homo sapiens
Source: ChEA3 tissue library, endocrine glands
Content: genes co-expressed with the factor in samples of this tissue

Co-expressed genes (300):
HNRNPA1P40, MSANTD1, GMEB1, RP11-280O24.3, RP11-69M1.3, UTS2B, MTX1, GOLGA6L22, TACR2, PPP1R14A, KLRG1, C4BPA, NUCLEOLINP1, RNASEH2C, CACNA1F, CHRM2, ZNF584, RP11-382D8.5, DCC, RP11-522B15.6, RP11-745A24.2, ELOCP33, SSR2, GCC1, RP11-560G2.2,
KCNC2, CTD-2301A4.1, RP11-209A2.1, CYP4F22, TBPL2, RP11-254B13.4, ADGRG4, TLR6, DNASE1L3, ALDH8A1, MICOS13, RP11-606M12.1, ZDHHC12, FAM174C, TNIP3, GGTA1P, VMAC, GPR12, SLC38A9, DHX29, ZNF90P1, DUXAP7, CACNA1G, ENTREP3, SCML4,
SRRD, ZNF321P, PIGW, CTC-512J14.7, MTCO1P14, LYSET, TBC1D27P, SCHIP1, B9D1, ZNF492, NDUFA8, MRPL24, NKAPD1, MRPL14, RP11-475C16.1, TUBBP1, CHL1, CXorf38, CA14, MYT1L, HDHD5, GADD45G, SYT9, SLC61A1, SPC24,
MRE11, MYB, DHRS7B, CHEK2, RRM2, MRPS9, ANKRD62, ASB18, HAUS8, OSTC, GRIA3, WASL, CD180, PHKG2, WASH2P, ZNF18, GFRAL, TFIP11, HFE, FAM216A, RIMKLA, P4HA3, SPDYE3, OAS1, USP38,
CACNB4, RTL8C, ACSS2, WDR89, B3GNT4, ZNF425, ZNF404, RP11-465B22.3, SAMD15, POLR2D, RP11-353H3.1, RP11-386I23.1, NALF1, EIF4E2, RP11-404O13.4, NDN, ACTG1P17, TMPRSS3, PSMA1, POU5F1, TRPM8, FAM204A, COMMD3, MYOZ3, ZNF684,
RP11-503N18.5, CD2BP2, CTD-2184D3.1, MTRNR2L7, RPSAP15, METTL8, DECR2, ATP1B4, OSBPL6, NFKB1, AC006386.1, AC012005.1, CCDC157, IAPP, RPL29P19, PITPNA, HSD17B2, CCDC167, SLC23A3, RP11-124D2.7, NSUN5P2, TRIM34, DCAKD, HDAC4, DLEU1,
DAMA-236L13.20, ARMH4, RP3-370M22.8, AURKAIP1, DGUOK, KLF4, RALBP1, ZNF660, WDR54, SEC14L3, NUDT6, NDUFAF3, PRR19, ZNF573, TMEM154, TMEM67, ICA1L, AC073065.3, UFD1, TNFRSF17, MTCO2P12, CENPV, DPY19L2P2, COMMD3-BMI1, RIOK1,
NPAS3, ZNF169, SF3B6, TMEM156, NOM1, TBC1D31, SMC5, COL21A1, TP53I13, DADB-127H9.10, HYLS1, PSPH, RNF125, STAC2, NGEF, PAG1, ARSB, GADL1, CTD-2545G14.7, KIAA2012, FLAD1, PLEKHG2, RP11-352E6.2, SNRPA1, ZNF780A,
TBCCD1, ZNF774, RPL13P12, ARMC10, NIP7, SRD5A1, RP11-134G8.6, SLC30A10, BCAR3, SPRYD7, HSD3B7, AMPD3, SPRYD4, SPAAR, RP11-425L10.1, TEDDM1, GNG5, DNAJC24, POLN, WDR62, CSNK2B, ANKUB1, CLDN12, NOS1, ZNF707,
FAM180A, CTD-3035D6.1, FABP2, OPRK1, CTD-2062F14.2, STAG1, EPHA10, CTD-2026D20.3, IL1RAP, BCL2L15, NVL, POLR2L, RPS6KB1, KCNG4, ZNF677, SYTL4, SELENOH, SSX2IP, RP11-848P1.9, RRS1, TMA7, RP1-283E3.4, ZNF234, FXN, RDH10,
EXO5, LYRM7, RAD51C, ST3GAL2, DDX11, ERI3, RPSAP75, ZNF385C, PRR11, CORO7, DNM1, MTCYBP18, HSD17B13, PPP2R1B, TXN2, CFAP97D1, RPLP0P2, EFCAB12, FDPSP8, GALNS, CCDC117, CCDC51, FAM220A, HMGB1P39, MIS12,
NDUFAF7, NDUFA9, CHCHD3, VKORC1L1, ZNF764, TIMM21, SIGLEC11, RP11-10O17.1, BEND2, PIGL, RASL10B, LRRC58, C4BPB, CYP20A1, AC010886.2, NKIRAS2, NME6, FAM217B, UQCRHL, HNRNPF, GINS4, TCOF1, NUAK2, RP5-994D16.11, SYDE2
